Organism: Homo sapiens
Source: TargetScanHuman 8.0
Method: default predictions from seed matches in 3' UTRs; a lower score predicts stronger repression

Cumulative weighted context++ score -0.4 or lower (13):
KMT5A, ITGA6, SGSM2, BCAS3, KIF3B, SEPTIN7, PSMB5, EPOP, CYB5D1, KLHL14, MAPK4, MEGF8, CYB561D1

Score from -0.4 to -0.2 (10):
- RAB37 (RAB37, member RAS oncogene family)
- GINS4 (GINS complex subunit 4)
- ISCA2 (iron-sulfur cluster assembly 2)
- MTSS2 (MTSS I-BAR domain containing 2)
- ZC3H4 (zinc finger CCCH-type containing 4)
- ATP2B2 (ATPase plasma membrane Ca2+ transporting 2)
- ETNK2 (ethanolamine kinase 2)
- LAS1L (LAS1 like ribosome biogenesis factor)
- RIMS4 (regulating synaptic membrane exocytosis 4)
- WNT7A (Wnt family member 7A)

Score weaker than -0.2, or not scored (2):
DLK1, FMNL3

microRNA family: miR-127-3p (seed CGGAUCC)
Members: hsa-miR-127-3p UCGGAUCCGUCUGAGCUUGGCU
